establishment of protein localization to juxtaparanode region of axon
Canis lupus familiaris, Gene Ontology annotations

The directed movement of a protein to the juxtaparanode region of an axon.

Identifier: GO:0071206
Synonyms: establishment of protein localisation to juxtaparanode region of axon
Parent terms: is a establishment of protein localization
Aspect: biological process
Evidence codes: IEA electronic annotation

Genes annotated directly (1):
- CNTN2 (contactin 2): involved in, IEA
